AGO1 (Saccharomyces cerevisiae): relations recorded in curated interaction databases

AGO1 interacts with OCA2 (BioGRID) [PMID 20404084].